Organism: Homo sapiens
Source: Rat Genome Database disease ontology annotations
Evidence codes: EXP inferred from experiment; IAGP association of genotype and phenotype; ISS sequence or structural similarity

Genes annotated directly (3):
- RAB7A (RAB7A, member RAS oncogene family): EXP from CTD; IAGP from ClinVar; IAGP from OMIM; 8 more
- SCN10A (sodium voltage-gated channel alpha subunit 10): IAGP from ClinVar PMID:25741868
- SEPTIN9 (septin 9): IAGP from ClinVar

Disease: Charcot-Marie-Tooth disease type 2B
A Charcot-Marie-Tooth disease type 2 that has material basis in heterozygous mutation in the RAB7 gene on chromosome 3q21.
Identifier: DOID:0110159
Synonyms: Charcot-Marie-Tooth disease, autosomal dominant, type 2B; Charcot-Marie-Tooth disease, axonal, Type 2B; Charcot-Marie-Tooth disease, neuronal, Type 2B; Charcot-Marie-Tooth Neuropathy, Type 2B; CMT 2B; CMT2B
Parent terms: is a Charcot-Marie-Tooth disease type 2; is a autosomal dominant disease
